Nevus, Epithelioid and Spindle Cell
Rattus norvegicus, Rat Genome Database disease ontology annotations

A benign compound nevus occurring most often in children before puberty, composed of spindle and epithelioid cells located mainly in the dermis, sometimes in association with large atypical cells and multinucleate cells, and having a close histopathological resemblance to malignant melanoma. The tumor presents as a smooth to slightly scaly, round to oval, raised, firm papule or nodule, ranging in color from pink-tan to purplish red, often with surface telangiectasia. (Dorland, 27th ed)

Identifier: DOID:9001326
Synonyms: Spitz Nevus
Parent terms: is a Spindle Cell Nevus
Evidence codes: ISO sequence orthology

Genes annotated directly (1):
- Bap1 (BRCA1 associated deubiquitinase 1): ISO from CTD PMID:25231345
